# Vascular Diseases

Organism: Homo sapiens
Source: DisGeNET, curated associations
Class: Disease or Syndrome

Associated genes (17):
- TIMP1 (TIMP metallopeptidase inhibitor 1): score 0.50; CTD; 1 papers
- MTHFR (methylenetetrahydrofolate reductase): score 0.40; CTD; 1 papers
- TNF (tumor necrosis factor): score 0.39; CTD; 1 papers
- SOD2 (superoxide dismutase 2): score 0.33; CTD; 1 papers
- VKORC1 (vitamin K epoxide reductase complex subunit 1): score 0.32; CTD; 1 papers
- ALDH2 (aldehyde dehydrogenase 2 family member): score 0.31; CTD; 1 papers
- GCG (glucagon): score 0.31; CTD; 1 papers
- LGALS3 (galectin 3): score 0.31; CTD; 1 papers
- AHR (aryl hydrocarbon receptor): score 0.30; CTD; 1 papers
- EPO (erythropoietin): score 0.30; CTD; 1 papers
- HGF (hepatocyte growth factor): score 0.30; CTD; 1 papers
- MYLK (myosin light chain kinase): score 0.30; CTD; 1 papers
- PKD2 (polycystin 2, transient receptor potential cation channel): score 0.30; CTD; 1 papers
- SLC12A3 (solute carrier family 12 member 3): score 0.30; CTD; 1 papers
- MYL9 (myosin light chain 9): score 0.30; CTD; 1 papers
- FBLN5 (fibulin 5): score 0.30; CTD; 1 papers
- ADM2 (adrenomedullin 2): score 0.30; CTD; 1 papers

UMLS: C0042373
